development of secondary female sexual characteristics
Homo sapiens, miEAA, miRPathDB GO Biological process mature

microRNAs (3):
hsa-miR-141-3p hsa-miR-200a-3p hsa-miR-106b-3p
